Set: mesothelin
Organism: Homo sapiens
Source: Harmonizome dataset GeneRIF Biological Term Annotations
Set type: biological term
Association: gene-biological term associations from literature-supported statements describing functions of genes
Measurement: association by literature curation

Genes (17):
- CHI3L1 (chitinase 3 like 1)
- GPER1 (G protein-coupled estrogen receptor 1)
- KRT7 (keratin 7)
- M6PR (mannose-6-phosphate receptor, cation dependent)
- MME (membrane metalloendopeptidase)
- MSLN (mesothelin)
- MUC1 (mucin 1, cell surface associated)
- MUC16 (mucin 16, cell surface associated)
- NES (nestin)
- PAX2 (paired box 2)
- PIK3R1 (phosphoinositide-3-kinase regulatory subunit 1)
- PIK3R2 (phosphoinositide-3-kinase regulatory subunit 2)
- S100P (S100 calcium binding protein P)
- SPP1 (secreted phosphoprotein 1)
- STAT3 (signal transducer and activator of transcription 3)
- TGFB1 (transforming growth factor beta 1)
- TP53 (tumor protein p53)
